Transcription factor: TFAP2A (transcription factor AP-2 alpha)
Species: Homo sapiens
Database: ChEA3 tissue library, lymphatic
Content: genes co-expressed with the factor in samples of this tissue

Co-expressed genes (300):
RTN4RL1, PKD1, WNT5A, CDKN2B, CDKN2A, VGF, TWIST1, TRNP1, BTG4, SLC20A1, AOX1, FN1, CTSB, ALX1, NPTX2, LGALS3BP, FOXL1, COL25A1, QPCT, IRX5, TIMP1, ECM1, ITGA5, NRCAM, PCDHGA12,
TUSC3, DLX1, MTCL3, IGFN1, TENT5D, FBN2, YAP1P1, ZNF560, BCL2L13, AC004870.5, COL1A2, PCDHGC5, ELOVL3, UCN2, PLOD2, SLC45A2, CLEC11A, COL7A1, KIAA1755, IFI6, COL5A2, LOXL2, NIBAN2, PFN2, STRA6,
FOXD1, RGMB, TUBB3, CPA4, PEG10, FZD2, CHPF, PHLDA2, SHC1, RP11-22C8.1, GBX1, GPR39, TMEM179, ANKRD36P1, F3, MT2A, STX1A, BMP1, GPRIN1, NXF3, MEIS3P1, PTGES, GPC1, MEIS3P2, SLC9A1,
GGTLC4P, IFIT1, KIAA0408, SMIM45, AC009133.22, TEX15, DLX2, RPSAP27, SRPX2, AC009237.17, AC009238.7, INA, MAP7D2, HOXC8, IGFBP2, CGB8, LY6E, FOXE3, COLGALT1, GCK, GALNT5, PPP1R12BP1, CTF1, RP11-359E7.3, GLB1L,
SNAP25, FKBP10, NEFH, SATB2, CTD-3162L10.5, RP11-501C14.7, SLC25A6P1, CTB-60B18.22, ITGA3, MAGED1, LAMA1, ARSI, SEMA3C, IL36R, ANKH, TMEM59L, NRSN2, AC234582.2, OMP, RP5-1121H13.1, LLGL1, EVA1B, FOXL2, SMIM21, FBLL1,
ARL9, TAF7L, FGF5, CH17-472G23.1, KRT8P47, TLR3, IQSEC2, RP11-440D17.6, NBPF4, CMPK2, COL1A1, HMGN1P20, PCOLCE, EXTL2, SPON2, TEAD1, CGB1, EVC, DCBLD2, MRC2, BIN1, CTB-60B18.10, PLIN3, KIRREL1, PLD3,
RP1-186E20.1, CTB-60B18.6, CGB7, NLGN2, ENTREP3, C14orf132, SLC6A15, GPR62, C9orf40, ATP2C1, SIX4, CNP, SERPINE1, ARMCX2, MINPP1, KRT8P14, FZD1, CDH2, RP11-529A4.4, ZFHX2, PLAUR, RP11-67P15.1, RP11-270L13.1, OAS2, PLEKHA4,
CBX6, SPATS2L, RP11-478C6.5, A4GNT, HRH1, SYDE1, BAIAP2L2, CYTL1, ITGB5, AC026369.1, POPDC3, CLMP, HHIPL1, RIGI, ZSWIM2, SLC16A8, LAMB1, GPX8, GLIS1, LTBP1, RP11-579D7.8, AC009299.5, ISG15, FERD3L, PREPL,
RHBDL1, PLXNB3, RP11-495P10.9, SPX, MX1, FKBP14, HOXC5, LMAN1, GTF3C4, KLF17, KRTAP1-5, PPP1R12BP2, RP11-566K11.2, AGGF1P7, MESP2, HMGA2, CHSY3, CTD-2278I10.6, SLC10A4, ZNF214, MTND6P3, SIX1, SEC14L2, MBTPS2, TPBG,
UBTD1, GPR156, UCHL1, BSG, KRTAP2-3, RP11-1085N6.1, IGF2BP1, CYP1B1, HSPA8P6, CAPN2, RP11-529A4.7, OAS1, VN1R12P, GPD2, MMP14, CERCAM, MCM4, CUL7, RP5-1155K23.4, MARVELD1, WNT5B, RP11-66N11.6, BRME1, IFNE, AC234582.1,
NCSTN, RP11-726G23.11, SERPINH1, GBA1, CTXN1, RP11-49I11.2, OAS3, PRRX2, CDC42BPB, NRIP3, NLRP10, FGFR1, IGF2BP3, CAD, RP11-1166P10.1, KHSRP, EIF4G1, EMC1, RNF212, ROBO1, IFIT2, HORMAD2, TTL, ZFR2, WLS,
ZNF703, MEIS3, CBARP, AC005307.3, CDH24, RPL7P55, ERLIN1, FAM162B, DNALI1, NKX2-6, PTX4, SNAI2, CACNA2D1, CKAP4, CCN2, TMEM240, RP3-403A15.5, NETO2, THY1, KIF7, IPO9, RGS17, MYO19, RAB38, POGLUT3
